GO term: 1-phosphatidyl-1D-myo-inositol 4,5-bisphosphate biosynthetic process
Species: Macaca mulatta
Database: Gene Ontology annotations
Description: The chemical reactions and pathways resulting in the formation of 1-phosphatidyl-1D-myo-inositol 4,5-bisphosphate.
Identifier: GO:1902635
Synonyms: 1-phosphatidyl-1D-myo-inositol 4,5-bisphosphate anabolism; 1-phosphatidyl-1D-myo-inositol 4,5-bisphosphate biosynthesis; 1-phosphatidyl-1D-myo-inositol 4,5-bisphosphate formation; 1-phosphatidyl-1D-myo-inositol 4,5-bisphosphate synthesis; phosphatidylinositol-4,5-bisphosphate biosynthesis; PtdIns(4,5)P(2) biosynthesis
Parent terms: is a phosphatidylinositol phosphate biosynthetic process; is a 1-phosphatidyl-1D-myo-inositol 4,5-bisphosphate metabolic process
Aspect: biological process
Evidence codes: IEA electronic annotation

Genes annotated directly: involved in, IEA (4):
- PIP4K2B (phosphatidylinositol-5-phosphate 4-kinase type 2 beta)
- PIP4K2A (phosphatidylinositol-5-phosphate 4-kinase type 2 alpha)
- PIP4K2C (phosphatidylinositol-5-phosphate 4-kinase type 2 gamma)
- PITPNM2 (phosphatidylinositol transfer protein membrane associated 2)
